Organism: Mus musculus
Source: RegNetwork

Targets (5):
Zfp111, Zdhhc6, Rag1, Ubp1, Ciita

Regulator: Gmeb1 (glucocorticoid modulatory element binding protein 1)
